Organism: Sus scrofa
Source: Gene Ontology annotations
Aspect: molecular function
Evidence codes: IEA electronic annotation

Genes annotated directly (2):
- USP22 (ubiquitin specific peptidase 22): enables, IEA
- USP36 (ubiquitin specific peptidase 36): enables, IEA

GO term: histone H2B deubiquitinase activity
A histone deubiquitinase that cleaves ubiquitin from a histone H2B protein to which it is conjugated.
Identifier: GO:0140936
Parent terms: is a histone deubiquitinase activity
